# positive regulation of granulocyte colony-stimulating factor production

Organism: Macaca mulatta
Source: Gene Ontology annotations
Aspect: biological process
Evidence codes: IEA electronic annotation; ISS sequence or structural similarity

Any process that activates or increases the frequency, rate, or extent of production of granulocyte colony-stimulating factor.

Genes annotated directly (2):
- ISL1 (ISL LIM homeobox 1): involved in, IEA
- CD34 (CD34 molecule): involved in, IEA; ISS

Identifier: GO:0071657
Synonyms: positive regulation of colony stimulating factor 3 (granulocyte) production; positive regulation of CSF3 production; positive regulation of filgrastim production; positive regulation of G-CSF production; positive regulation of granulocyte colony stimulating factor production; positive regulation of lenograstim production
Parent terms: is a regulation of granulocyte colony-stimulating factor production; is a positive regulation of macrophage colony-stimulating factor production
Regulates: positively regulates granulocyte colony-stimulating factor production
